# nucleus (part 5 of 9)

Organism: Mus musculus
Source: Gene Ontology annotations
Aspect: cellular component
Further genes annotated only to more specific terms: 3701
Evidence codes: EXP inferred from experiment; IBA biological aspect of ancestor; IC inferred by curator; IDA direct assay; IEA electronic annotation; IEP expression pattern; IGI genetic interaction; IMP mutant phenotype; IPI physical interaction; ISA sequence alignment; ISO sequence orthology; ISS sequence or structural similarity; NAS non-traceable author statement; TAS traceable author statement

A membrane-bounded organelle of eukaryotic cells in which chromosomes are housed and replicated. In most cells, the nucleus contains all of the cell's chromosomes except the organellar chromosomes, and is the site of RNA synthesis and processing. In some species, or in specialized cell types, RNA metabolism or DNA replication may be absent.

Genes annotated directly, continued:
- Hmgn2: is active in, IBA | located in, IDA (part of oocyte) PMID:11133167; IEA; ISO
- Pld4: located in, IDA (part of mature microglial cell) PMID:22102906; IDA PMID:22102906; IEA
- Higd1a: part of, IDA PMID:23646141
- Set: is active in, IBA | located in, IDA PMID:10716735; IEA; ISO
- Nfkbid (nuclear factor of kappa light polypeptide gene enhancer in B cells inhibitor, delta): is active in, IBA | located in, IDA (part of thymocyte) PMID:11931770; IEA
- Atrx: is active in, IBA | located in, IDA PMID:17296936; IEA
- Ash2l: located in, IEA; ISO; ISO PMID:17500065
- Sim2: is active in, IBA | located in, IDA PMID:11782478; IEA
- Vrk3: is active in, IBA | located in, IDA PMID:14645249; IEA; ISO
- App: located in, EXP PMID:28720718; IEA; ISO
- Hdac11 (histone deacetylase 11): located in, TAS PMID:12711221; IEA; ISO
- Emx2 (empty spiracles homeobox 2): is active in, IBA | located in, EXP PMID:15247416; IEA
- Odam: is active in, IBA | located in, IDA (part of ameloblast) PMID:22387195; IDA (part of odontoblast) PMID:22387195; IEA; ISO
- Cry2: is active in, IBA | located in, EXP PMID:11779462; IDA PMID:15689618; IDA PMID:20840750; IDA PMID:9801304; 2 more
- Patz1: located in, IDA PMID:16491076; IDA (part of spermatogonium; part of testis) PMID:18241078; IDA (part of Leydig cell; part of testis) PMID:18241078; IDA (part of Sertoli cell; part of testis) PMID:18241078; 2 more
- Hdac9: located in, TAS PMID:12711221; IEA; ISO
- Ppm1a: is active in, IBA | located in, IDA PMID:21829547; ISS; IEA; ISO
- Gata4: is active in, IBA | located in, IDA (part of granulosa cell; part of ovary follicle) PMID:12801993; IDA (part of gut absorptive cell) PMID:16940177; IDA PMID:17548362; IDA PMID:17975667; 8 more
- Nubp2: located in, IDA PMID:16638812; IEA
- Rhoa (ras homolog family member A): located in, IDA PMID:15093731; ISS; IEA; ISO
- Fbxo7: is active in, ISO | located in, IDA (part of primary neuron (sensu Teleostei)) PMID:26310625; IEA; ISO
- Tfdp1: is active in, IBA | located in, IDA PMID:10082561; IDA PMID:25940086; IEA; ISO
- Trim15: is active in, ISO
- Gzf1: is active in, IBA | located in, IDA PMID:14522971; EXP PMID:28475863; IEA
- Phb2 (prohibitin 2): located in, IDA PMID:15140878; IDA PMID:20959514; IEA; ISO
- Numb: located in, IDA PMID:10551880
- Jade1: is active in, IBA | located in, IDA (part of kidney tubule cell) PMID:24739512; ISS; IEA; ISO
- Ctnnb1: is active in, IPI with Pbxip1 PMID:30659184; IBA | located in, IDA PMID:11731231; IDA PMID:11731265; IDA PMID:11872843; IDA PMID:12874278; 42 more
- Sf3a2: located in, IEA; ISO; ISS PMID:18559850
- Upf3b: located in, IDA (part of hippocampal neuron; part of CA2 pyramidal cell layer) PMID:23821644; IDA (part of neural progenitor cell) PMID:23821644; ISO; IEA
- Wdr12 (WD repeat domain 12): located in, IDA PMID:11827460; IEA
- Ncaph2: is active in, IDA PMID:25961503; IBA | located in, IEA; ISO
- Zfp24: is active in, IBA | located in, IDA PMID:20080941; IEA
- Hltf: is active in, IBA | located in, EXP PMID:9427542; IEA
- Nudt21: located in, IDA PMID:18032416; ISO; ISS; IEA
- Pax2: is active in, IBA | located in, IDA (part of future spinal cord) PMID:10536059; IDA (part of spinal cord) PMID:10536059; IDA PMID:15153556; IDA PMID:18607644; 2 more
- Pknox1: is active in, IBA | located in, IDA PMID:15087118; IDA (part of erythrocyte; part of blood) PMID:16847320; IDA (part of brain) PMID:16847320; IDA (part of epithelial cell; part of pancreas primordium) PMID:17049510; 1 more
- Trim21: located in, EXP PMID:17579016; ISS; IEA; ISO
- Alx4: is active in, IBA | located in, IDA (part of embryo) PMID:9374397; IDA PMID:9786416; IEA; ISO
- Tbx1: is active in, IBA | located in, IDA PMID:15703190; IDA (part of foregut mesenchyme) PMID:17164259; IDA (part of 2nd branchial arch mesenchyme derived from head mesoderm) PMID:18816853; IDA (part of 2nd branchial arch mesenchyme derived from neural crest) PMID:18816853; 8 more
- Ankrd37: located in, IDA (part of sperm; part of epididymis) PMID:21723927; IDA (part of sperm; part of seminiferous tubule) PMID:21723927; IEA
- T: is active in, IBA | located in, IDA PMID:16801560; IDA PMID:19796622; IDA PMID:7588606; IDA PMID:8293872; 2 more
- Rad51c (RAD51 paralog C): located in, IDA (part of fibroblast) PMID:19327148; ISS; IEA; ISO
- Zfas1: located in, IDA (part of cardiac muscle cell) PMID:29475982; IEA
- Nrip1 (nuclear receptor interacting protein 1): is active in, IBA | located in, IDA PMID:15879431; IDA PMID:19796622; IEA; ISO
- Sphk2: located in, EXP PMID:12954646; IDA PMID:20959514; ISS; IEA; 1 more
- Ubtfl1: is active in, IBA | located in, IDA PMID:19915186; IEA
- Ctnnbip1: is active in, IBA | located in, TAS PMID:10898789; IEA; ISO
- S100a16 (S100 calcium binding protein A16): is active in, IBA | located in, IDA (part of brain) PMID:17030513; IEA
- Raver2: located in, IDA PMID:16051233; IEA
- Mxra8: located in, EXP PMID:18366072; IEA; ISO
- Pitx3: is active in, IBA | located in, IDA PMID:17184956; IEA
- Ctnnd2: is active in, IBA | located in, EXP PMID:15282317; IEA
- Swap70: is active in, IBA | located in, EXP PMID:10382743; IDA PMID:9642267; IEA; ISO
- Pax8: is active in, IBA | located in, IDA (part of thyroid gland) PMID:19010321; IDA (part of thyroid gland follicle) PMID:19010321; IEA; ISO
- Ankrd17: located in, IDA (part of spermatocyte) PMID:22190705; IEA; ISO
- Platr1: is active in, IDA PMID:26048247
- Rd3: located in, IDA PMID:17186464; IEA; ISO
- Ikzf2: located in, IDA PMID:30464345; IDA PMID:9560339; IEA; ISO
- Egfr: located in, IDA PMID:20208556; ISS; IEA; ISO
- Bach1: is active in, IBA | located in, IDA PMID:8887638; IEA; ISO
- Nr2f2: is active in, IBA | located in, IDA (part of interneuron; part of cerebral cortex) PMID:15548577; IDA (part of GABAergic neuron; part of cerebral cortex) PMID:15548577; IDA PMID:19796622; IDA PMID:24466353; 3 more
- Id2: is active in, IBA | located in, IDA PMID:12878164; EXP PMID:15563451; IDA (part of macrophage; part of liver) PMID:15616565; IDA (part of immature Schwann cell; part of sciatic nerve) PMID:9418957; 2 more
- Ptpn13: is active in, IBA | located in, IDA PMID:10526152; IEA; ISO
- Rgs2: is active in, ISO | located in, TAS PMID:11342430; ISS; ISO | part of, IEA
- Zfp322a: is active in, IBA | located in, IDA PMID:24550733; IEA; ISO
- Arl4a: located in, IDA PMID:10980193; IEA; ISO
- Trim23: located in, IDA PMID:11331580
- Bmp2k: is active in, IBA | located in, IDA PMID:11500515; IEA
- Mettl13 (methyltransferase 13, eEF1A lysine and N-terminal methyltransferase): located in, IDA PMID:27659353; IEA; ISO
- Msx1: is active in, IBA | located in, EXP PMID:16600910; IGI with Ybx1 PMID:20004191; EXP PMID:23371388; IEA; 1 more
- Kif20b: is active in, IBA | located in, IDA PMID:24173802; ISS; IEA; ISO
- Zfp541: located in, IDA (part of testis) PMID:17662146; IDA PMID:18849567; IDA PMID:34075040; IDA PMID:35320728; 2 more
- Papolb: is active in, IBA | located in, IDA PMID:11150526; IEA
- Ccna2: is active in, IBA | located in, IDA (part of heart) PMID:15159393; EXP PMID:32973148; ISS; IEA; 2 more
- Ldb1: is active in, IBA | located in, IDA PMID:19011221; IDA PMID:8876198; EXP PMID:9315627; IDA PMID:9391090; 1 more
- Chaer1: is active in, IDA PMID:27618650
- Ripk3: is active in, IEA; ISO | located in, IDA PMID:28607035; IDA PMID:32200799; IDA PMID:32296175; IEA
- Platr31: is active in, IDA PMID:26048247
- Arhgdia: located in, IDA PMID:25074804
- Lmcd1: is active in, IBA | located in, IDA (part of epithelial cell of lung; part of heart) PMID:16199866; IDA (part of epithelial cell of lung; part of lung) PMID:16199866; IEA
- Mbnl1: located in, IDA PMID:15830352; IDA (part of cell of skeletal muscle; part of skeletal musculature) PMID:16717059; IDA (part of heart) PMID:19075228; ISO; 2 more
- Mypop: is active in, IBA | located in, IDA PMID:15615774; IEA
- Tdrp: is active in, IBA | located in, EXP PMID:27069551; ISS; IEA; ISO; 1 more
- Igf2r: located in, IDA PMID:12729502
- Bdp1: located in, IEA; ISO PMID:11161782
- Cdyl2 (chromodomain protein, Y chromosome-like 2): is active in, IBA | located in, IDA PMID:18450745; IEA
- Nfyb: is active in, ISO | located in, IDA PMID:19734906; IEA; ISO; ISO PMID:15964792
- Hnrnpul2: is active in, IBA | located in, IDA PMID:17008314; IEA
- E2f4: located in, IDA PMID:10779331; TAS PMID:10983976; IDA PMID:15574595; IDA (part of epithelial cell; part of respiratory tract) PMID:17383628; 1 more
- Vhl: is active in, IBA | located in, IDA PMID:16129783; ISS; IEA; ISO
- Zfp703: is active in, IBA | located in, IDA PMID:21317240; IEA; ISO
- Nr2c1 (nuclear receptor subfamily 2, group C, member 1): is active in, IBA | located in, IDA PMID:9795341; IEA
- Hipk3: is active in, IBA | located in, IEA; ISS PMID:9748262
- Zfp366: is active in, IBA | located in, IDA PMID:16522745; IEA; ISO
- Srpk2: is active in, IBA | located in, IDA PMID:9446799; IEA; ISO
- Vgll3 (vestigial like family member 3): is active in, IBA | located in, IEA; ISS
- Crhbp: located in, IDA PMID:15976007
- Rnpc3: located in, IEA; ISS PMID:18559850
- Khdrbs1: is active in, IBA | located in, IDA PMID:12496368; IDA PMID:12833144; IDA PMID:25145264; ISS; 2 more
- Foxs1: is active in, IBA | located in, IDA PMID:18288644; IEA
- Ptf1a: is active in, IBA | located in, IC PMID:2294404; ISS; IEA; ISO
- Prep: located in, IDA PMID:9538240
- Zfp97: is active in, IBA | located in, IDA PMID:11555636; IEA
- Rad21l: located in, IDA PMID:21242291; EXP PMID:21274006; IDA PMID:21527826; EXP PMID:21743440; 1 more
- Smn1: is active in, IBA | located in, IDA PMID:11181573; IEA; ISO
- Ins2: located in, IDA PMID:12488434
- Rangrf: is active in, IBA | located in, EXP PMID:10811801; EXP PMID:11733047; IEA; ISO
- Pard6b: is active in, IBA | located in, IDA (part of early embryonic cell (metazoa); part of 2-cell stage embryo) PMID:15950600; IDA (part of early embryonic cell (metazoa); part of 4-8 cell stage embryo) PMID:15950600; IDA (part of 8-cell stage embryo) PMID:22333836
- Peli1: located in, IDA (part of T cell) PMID:21874024
- Blvra: is active in, IDA PMID:22042868
- Rad51ap1: located in, IDA PMID:21307306; IDA PMID:9192668; IEA; ISO
- Hoxc8: is active in, IBA | located in, IDA PMID:12971990; IEA
- Tab2: located in, EXP PMID:12150997; IEA
- Ferd3l: is active in, IBA | located in, IDA PMID:12217327; IEA
- Mybl1 (Myb proto-oncogene like 1): is active in, IBA | located in, IDA PMID:21750041; IEA
- Tfe3: is active in, IBA; ISO | located in, IDA PMID:21209915; EXP PMID:23582324; IDA PMID:27913603; IEA; 1 more
- Mcm3: is active in, IBA | located in, IDA (part of tail central nervous system) PMID:18590716; NAS PMID:22474384; ISS; IEA; 1 more
- Creb3l3: is active in, IBA | located in, IDA (existence overlaps response to endoplasmic reticulum stress) PMID:16469704; ISS; IEA; ISO
- Platr9: is active in, IDA PMID:26048247
- Mark2: located in, IDA (part of 2-cell stage embryo) PMID:15950600; IDA (part of 4-8 cell stage embryo) PMID:15950600; IDA (part of embryo) PMID:15950600
- Rad18: is active in, IBA | located in, IDA PMID:11013078; IDA (part of spermatogonium; part of testis) PMID:19068231; IEA; ISO; 1 more
- Tafa2: located in, IDA PMID:30137205; IEA
- Mapk8: is active in, IBA | located in, IDA PMID:15030387; IDA PMID:15483136; IDA PMID:24127566; EXP PMID:29153991; 2 more
- Prkag1: is active in, IBA | located in, IDA PMID:10098881; IEA; ISO
- Cradd: located in, IDA PMID:22279524; IEA
- Cnot7: located in, IDA PMID:18625844; EXP PMID:20133598; IEA; ISO
- Snrpb: located in, IDA PMID:15369763; EXP PMID:19470752; IEA; ISO
- Blzf1: located in, ISO; ISO PMID:9129147
- Hoxd9: is active in, IBA | located in, IDA (part of future spinal cord) PMID:2568311; IDA (part of gut) PMID:2568311; IDA (part of forelimb bud mesenchyme) PMID:2568311; IDA (part of hindlimb bud mesenchyme) PMID:2568311; 1 more
- Esrrg: is active in, IBA | located in, NAS PMID:10072763; IEA
- Nkx6-2: is active in, IBA | located in, IDA (part of neuroblast (sensu Vertebrata); part of future spinal cord) PMID:11567614; IDA PMID:15601927; ISO; IEA
- Kdm5c: is active in, IBA | located in, IDA PMID:23246292; ISO; IEA
- Top3a: is active in, IBA | located in, NAS PMID:23543748
- Ggnbp2: is active in, IBA | located in, IDA PMID:11728448
- E2f8: located in, IDA PMID:15722552; IEA
- Prkcd: located in, IDA (part of 2-cell stage embryo) PMID:10882525; ISS; IEA; ISO
- Iws1: is active in, IDA PMID:30208029; IBA | located in, ISS; IEA; ISO
- Hif1an (hypoxia-inducible factor 1, alpha subunit inhibitor): colocalizes with, ISS; IEA; ISO | is active in, IBA | located in, IEA
- Zc3h13: located in, NAS PMID:29507755
- Notch1: located in, IDA (part of fibroblast) PMID:10206645; IDA (part of neuron) PMID:10206645; IDA (part of epithelial cell; part of pelvic urethra of male) PMID:16324690; IDA (part of epithelial cell; part of tongue epithelium) PMID:16607638; 10 more
- Dnmt3l: is active in, IBA | located in, IDA PMID:27856912; IEA
- Platr3: is active in, IDA PMID:26048247
- Cdyl (chromodomain protein, Y chromosome-like): is active in, IBA | located in, EXP PMID:12072557; EXP PMID:12947414; IDA PMID:24144980; IDA PMID:27932493; 3 more
- Zbtb7b: is active in, IBA | located in, EXP PMID:22730529; IDA PMID:29420538; IEA
- Rac1: located in, IDA PMID:25074804; ISS; IEA; ISO
- Prdm9: is active in, IBA | located in, IDA PMID:25894966; IDA PMID:27932493; IDA PMID:29478809; IEA
- Aff1: located in, IDA PMID:9365243; IEA; ISO
- Creb3l2: is active in, IBA | located in, EXP PMID:17178827; ISS; IEA; ISO
- Cdan1: is active in, IBA | located in, IDA PMID:21364188; ISO; ISS; IEA
- Hnrnpdl: located in, IDA PMID:10717477; EXP PMID:15190078; IEA; ISO
- Cenpm: located in, NAS PMID:36085283; IEA
- Nat8f3: located in, IDA PMID:25123547
- Ankle1: colocalizes with, IEA; ISO | located in, ISS; IEA
- Rbm4: located in, IDA PMID:19801630; IEA; ISO
- Trmt1: is active in, ISS; IBA; IEA; ISO | located in, ISS; IEA
- Cdkn1b: is active in, IDA (part of skeletal muscle satellite cell) PMID:27434733; IBA | located in, IDA PMID:10827137; IDA (part of fibroblast) PMID:15652749; IDA (part of type B pancreatic cell; part of islets of Langerhans) PMID:16195383; IDA PMID:19056892; 4 more
- Fsip1: is active in, IDA PMID:33901807
- Hhex (hematopoietically expressed homeobox): located in, IDA PMID:11044484; IDA (part of epithelial cell; part of mammary gland epithelium) PMID:16854221; EXP PMID:23665349; IEA; 1 more
- Zbed6: is active in, IBA | located in, IDA PMID:20016685; EXP PMID:24043816; IDA PMID:26750727; IDA PMID:32557799; 3 more
- Map2k1: located in, TAS PMID:19565474; ISS; IEA; ISO
- Ncoa5 (nuclear receptor coactivator 5): located in, EXP PMID:24268775; IEA
- Ing4 (inhibitor of growth family, member 4): is active in, IBA | located in, IDA PMID:11888890; IEA; ISO
- Mad2l1: located in, IDA (part of embryonic stem cell; existence starts and ends during mitotic interphase) PMID:26919979; ISS; IEA; ISO
- Sirt5: is active in, IBA | located in, TAS PMID:23806337; IEA
- Ybx1 (Y box protein 1): is active in, IBA | located in, IGI with Msx1 PMID:20004191; IDA PMID:20713358; IEA; ISO
- Acin1: located in, ISS; IEA; ISO; ISS PMID:10490026
- Mcm5: is active in, IBA | located in, NAS PMID:22474384; IEA; ISS; ISO
- Gata2: is active in, IBA | located in, IDA PMID:9305891; IEA; ISO
- Helb: located in, IDA PMID:26774285; IEA; ISO
- Nkx3-1: is active in, IBA | located in, IDA (part of epithelial cell; part of prostate epithelium) PMID:15987773; IEA; ISO
- Lmo1: is active in, IBA | located in, IDA PMID:1703797; IEA
- Ubd: is active in, IBA | located in, IDA PMID:11445583; IEA; ISO
- Gadd45a: is active in, IBA | located in, TAS PMID:12124778; IDA PMID:19796622; IEA; ISO
- Parp9: colocalizes with, ISO | is active in, IBA | located in, ISS; IEA; ISO
- Adprs: is active in, IBA | located in, EXP PMID:16278211; IDA PMID:24191052; IEA; ISO
- Lamb1: located in, IDA PMID:10444590
- Dppa2: is active in, IBA | located in, IDA PMID:21896782; IEA
- Snd1 (staphylococcal nuclease and tudor domain containing 1): is active in, IBA | located in, IDA PMID:23571754; ISS; IEA; ISO
- Bcor: is active in, IBA | located in, IDA PMID:12776190; IEA; ISO; ISO PMID:25331958
- Dusp26: located in, IEA; ISO; ISS PMID:18385140
- Ccdc85b (coiled-coil domain containing 85B): is active in, IBA | located in, IDA PMID:15644333; IDA PMID:22666460; IEA; ISO
- Bcl6: located in, IDA PMID:24863065; IDA PMID:9632807; ISO; IEA
- Polr3d: located in, IC PMID:22287103; IEA; ISO
- Tacstd2: located in, IDA PMID:23070813
- Aifm1: is active in, IDA PMID:12114629 | located in, IDA (part of T cell) PMID:14707049; IDA (part of fibroblast) PMID:16469926; IDA PMID:18056262; IDA PMID:20360685; 4 more
- Suv39h1: is active in, IBA; ISO | located in, EXP PMID:10202156; IDA PMID:18004385; IDA PMID:21402781; IEA; 1 more
- Bag1: is active in, IBA | located in, IDA (part of neuroblast (sensu Vertebrata); part of future hindbrain) PMID:11965493; IDA PMID:9396724; IDA PMID:9679980; IDA (part of cartilage) PMID:9679980; 2 more
- Sufu: is active in, IBA | located in, EXP PMID:10531011; IDA PMID:16254602; IEA; ISO
- Tbx15: is active in, IBA | located in, IDA PMID:17584735; IEA
- Rad9a: located in, IDA PMID:15983387; ISS; IEA; ISO
- Pou3f1: located in, IDA PMID:15713637; EXP PMID:1979677; IDA (part of embryo ectoderm) PMID:22992956; IEA
- Sycp1: located in, EXP PMID:16717126; IEA
- Slc30a9: located in, IEA; ISO; ISO PMID:11906820
- Hoxb5: is active in, IBA | located in, IDA (part of neuron; part of gut) PMID:10579975; IDA (part of neural tube) PMID:1353982; IDA (part of head mesenchyme derived from neural crest) PMID:1353982; IDA (part of head somite) PMID:1353982; 5 more
- Hdac3: is active in, IPI with Klf4 PMID:32467224 | located in, TAS PMID:12711221; IDA PMID:17158926; IDA PMID:22297488; IDA PMID:26776516; 4 more
- Atm: is active in, IBA; ISO | located in, TAS PMID:15604234; IDA PMID:29955025; ISS; IEA; 1 more
- Ctdspl2: located in, IDA PMID:25100727; IDA PMID:28851713; IEA; ISO
- Rbm20: is active in, IDA PMID:23886709; IDA PMID:29895960; IMP PMID:33110103; IDA PMID:35041844; 4 more | located in, IDA PMID:22466703; IEA
- Klf10: is active in, IBA | located in, IDA PMID:20070857; IEA; ISO
- Fank1: is active in, IBA | located in, EXP PMID:17604233; ISS; IEA; ISO
- Nrip2: located in, IDA PMID:10860982; IEA
- Gsc2: is active in, IBA | located in, IDA (part of testis) PMID:10822263; IDA (part of primordial germ cell of gonad) PMID:9603426; IDA (part of pons) PMID:9603426; IDA (part of germ cell of ovary) PMID:9603426; 2 more
- Nfia (nuclear factor I/A): is active in, IBA | located in, IDA (part of liver) PMID:8306889; IEA; ISO
- Igf2bp1: is active in, IBA | located in, EXP PMID:12921532; IEA
- Gsn: colocalizes with, IEA; ISO
- Hey1: is active in, IBA | located in, IDA PMID:11486044; IDA PMID:21290414; IEA; ISO; 1 more
- Ankrd33: located in, EXP PMID:20026326; IDA (part of retinal cell; part of retina) PMID:20026326; IEA
- Foxa2: is active in, IBA | located in, IDA PMID:12488434; IDA (part of pharynx) PMID:15567715; IDA (part of hindgut) PMID:15567715; IDA (part of lung) PMID:15567715; 18 more
- Pmf1: located in, NAS PMID:21633384; IEA
- N4bp1: is active in, IBA | located in, IDA PMID:11717310; IEA
- Pias4: located in, IDA PMID:11731474; IEA; ISO
- Ascl2: located in, IDA (part of somatic stem cell; part of small intestine crypt of lieberkuhn) PMID:19269367; IDA PMID:19796622; IDA PMID:23372768; ISS; 2 more
- Sinhcaf: located in, NAS PMID:28554894; IEA
- Rmi1 (RecQ mediated genome instability 1): located in, NAS PMID:23543748; IEA
- H1f7: located in, EXP PMID:15710904; EXP PMID:16055721; IDA (part of spermatid) PMID:16765935; IDA PMID:17261847; 1 more
- Plaa (phospholipase A2, activating protein): is active in, IBA | located in, IDA PMID:28413018; ISS; IEA; ISO
- Eya1 (EYA transcriptional coactivator and phosphatase 1): is active in, IBA | located in, EXP PMID:10490620; IDA (part of olfactory placode) PMID:16024294; IDA (part of nasal pit epithelium) PMID:16024294; EXP PMID:19234442; 3 more
- Ivns1abp: located in, IDA PMID:22970292; IEA
- Fosl2: is active in, IBA | located in, IDA (part of keratinocyte) PMID:25547114; ISS; IEA; ISO
- Usp7: is active in, IBA | located in, IDA (part of Purkinje cell) PMID:12093161; IDA PMID:39868537; ISS; IEA; 1 more
- Foxg1: is active in, IBA | located in, IDA PMID:16314515; IDA PMID:18842901; ISS; IEA
- Rbpj (recombination signal binding protein for immunoglobulin kappa J region): is active in, IBA | located in, IDA (part of epidermis) PMID:17079689; IDA PMID:17336907; IDA (part of embryo) PMID:9102301; IC PMID:9111338; 4 more
- Dppa3: is active in, IBA | located in, IDA (part of early embryonic cell (metazoa); part of inner cell mass) PMID:11900980; IDA (part of early embryonic cell (metazoa); part of trophectoderm) PMID:11900980; EXP PMID:12124616; IDA PMID:17143267; 3 more
- Zeb2: is active in, IBA | located in, IDA (part of melanocyte) PMID:24769727; ISS; IEA; ISO
- Zbtb16: located in, IDA (part of seminiferous tubule) PMID:15156142; IDA (part of spermatogonium; part of testis) PMID:16564520; ISO; IEA
- Adad1 (adenosine deaminase domain containing 1): located in, IDA (part of spermatid) PMID:7543294; IEA
- Pcgf6: located in, IDA PMID:12167161; IDA PMID:28596365; ISS; IEA; 1 more
- Nfe2l1: is active in, IBA | located in, EXP PMID:21911472; EXP PMID:23144760; EXP PMID:29149604; IDA PMID:23144760; 2 more
- Tex24: is active in, IBA | located in, IDA PMID:16343427; IEA
- Abl1: located in, IDA PMID:8612582; IDA PMID:9636171; ISO; IEA
- Ing3: is active in, IBA | located in, NAS PMID:14966270; IEA
- Ctnnbl1: located in, ISS; IEA; ISO; ISO PMID:12659813
- Zfpm2: is active in, IBA | located in, IDA (part of spermatid) PMID:12213678; IDA PMID:12606418; IDA PMID:20705609; IDA PMID:9927675; 1 more
- Zfpm1: is active in, IBA | located in, IDA PMID:12213678; IDA PMID:12923059; IDA PMID:19654328; IEA
- Usp2: located in, IDA PMID:24005904; ISS; IEA; ISO
- Gh: located in, IDA (part of embryo) PMID:9144201
- Cux2: is active in, IBA | located in, IDA PMID:15656993; IDA (part of liver) PMID:17412818; IEA; ISO
- Platr6: is active in, IDA PMID:26048247
- Arglu1: located in, EXP PMID:30698747; IEA; ISO
- Kat7: is active in, IBA | located in, IDA PMID:21149574; EXP PMID:23319590; IEA; ISO
- Homez (homeodomain leucine zipper-encoding gene): is active in, IBA | located in, IDA PMID:12925734; IEA
- Tor1a: located in, IDA PMID:11730696
- Fev: is active in, IBA | located in, IDA PMID:11875656; IEA
- Zfp418: is active in, IDA PMID:33249983; ISS; IBA; ISO | located in, IEA
- Maf1: is active in, IBA | located in, IDA PMID:20543138; ISO; IEA
- Phf21a: located in, IDA (part of CNS neuron (sensu Vertebrata); part of cerebellum granule cell layer) PMID:15325272; IDA (part of spermatocyte; part of seminiferous tubule) PMID:15325272; IDA (part of spermatid; part of seminiferous tubule) PMID:15325272; IDA (part of spermatogonium; part of seminiferous tubule) PMID:15325272; 4 more
- Elane: is active in, ISS; IEA; ISO | located in, IEA
- Csnk2a2ip: located in, IDA (part of spermatid; part of testis) PMID:19273531; IEA
- Acot13: located in, EXP PMID:17045243; EXP PMID:17704541; IEA
- Chmp4b: located in, IDA (part of brain; part of cerebral cortex neuron) PMID:17683935; ISO
- Cdk2: is active in, IBA | located in, IDA PMID:19773423; IDA (part of spermatocyte) PMID:24891606; ISO; IEA
- Ate1: located in, IDA PMID:16002466; EXP PMID:9858543; IEA; ISO
- Cdkn2aip: located in, IDA PMID:12581788
- Prickle1 (prickle planar cell polarity protein 1): is active in, IBA | located in, IDA (part of 2-cell stage embryo) PMID:22333836; IDA (part of 4-8 cell stage embryo) PMID:22333836; IDA (part of compacted morula) PMID:22333836; IDA (part of blastocyst) PMID:22333836; 2 more
- Nmnat1: is active in, IDA PMID:15310905; IDA PMID:20126265; IBA | located in, IDA PMID:15381699; IDA PMID:16914673; ISS; IEA; 1 more
- Maml3: located in, IEA; ISO; ISO PMID:12370315
- Dusp3: located in, EXP PMID:16845380; IEA; ISO
- Stra8 (stimulated by retinoic acid gene 8): is active in, IBA | located in, IDA PMID:19805549; IDA (part of spermatocyte) PMID:25972016; IDA PMID:32032549; IEA; 1 more
- Rbbp8: located in, NAS PMID:18171670; ISS; IEA; ISO
- Sepsecs: located in, IDA PMID:16230358
- Wdr77: located in, NAS PMID:11756452; ISO; ISS; IEA
- Sim1 (single-minded family bHLH transcription factor 1): is active in, IBA | located in, IDA PMID:11782478; IEA
- Vezt: located in, IDA PMID:16199027; IEA
- Limk1 (LIM domain kinase 1): is active in, IBA | located in, IDA PMID:15023529; IDA (part of spermatocyte; part of testis) PMID:16399995; IDA (part of spermatid; part of testis) PMID:16399995; IDA (part of Sertoli cell; part of testis) PMID:16399995; 3 more
- Pkp3: is active in, IBA | located in, ISS; IEA; ISO; ISS PMID:10381383
- Pbrm1 (polybromo 1): located in, IC PMID:15601824; IEA; ISO
- Lrrc41: located in, IDA PMID:22709582
- Gadd45b: is active in, IBA | located in, TAS PMID:12124778; IEA; ISO
- Nelfa: is active in, IEA; ISO | located in, IDA PMID:19796622; IEA; ISO
- Pqbp1: located in, IDA (part of CNS neuron (sensu Vertebrata); part of cerebral cortex) PMID:21933836; EXP PMID:23512658; IEA; ISO
- Hdac7: is active in, IDA PMID:10640276 | located in, EXP PMID:11279209; EXP PMID:11585834; TAS PMID:12711221; ISS; 2 more
- Wiz: is active in, IBA | located in, IDA PMID:16702210; IEA; ISO
- Scaper (S phase cyclin A-associated protein in the ER): located in, IDA (part of spermatozoon; part of sperm head) PMID:32510560; IEA
- A430033K04Rik: is active in, IBA | located in, IDA PMID:25827285; IDA PMID:30654721; IEA
- Zfat: is active in, IBA | located in, IC (part of blood island) PMID:20660741; IEA
- Mdfi: is active in, IBA | located in, IDA PMID:11238923; IEA
- Omp: is active in, IBA | located in, IDA PMID:12911636; ISO
- Cask: located in, IDA PMID:18664494; ISS; IEA; ISO | part of, IDA PMID:18664494
- Macc1: is active in, IBA; IEA | located in, IEA
- Gabpb2: is active in, IBA | located in, IEA; ISO PMID:9857059
- Pcbd2: located in, IPI with Hnf1a PMID:15182178; IEA
- Pbx3: is active in, IBA | located in, IDA (part of telencephalon) PMID:10842069; IDA (part of CNS neuron (sensu Vertebrata); part of dorsal root ganglion) PMID:15466398; IDA (part of CNS neuron (sensu Vertebrata); part of thalamus) PMID:15466398; IDA (part of CNS neuron (sensu Vertebrata); part of medulla oblongata) PMID:15466398; 8 more
- Tbx20: is active in, IBA | located in, IDA PMID:14550786; IEA
- Trnp1: is active in, IBA | located in, IDA PMID:16792503; IDA PMID:23622239; IEA
- Dnlz: is active in, IEA; ISO
- E2f2: located in, IDA PMID:10082561; IEA
- Vgll2: is active in, IBA | located in, IDA PMID:12376544; IEA
- Kmt2b: located in, IEA; ISS; ISO; ISO PMID:17500065
- Eif4ebp1: located in, EXP PMID:18515545; IEA; ISO
- Apaf1: located in, IDA (part of fibroblast) PMID:15271982
- Hsf5: is active in, IBA | located in, IDA PMID:38684656; IEA
- Psmd9: is active in, IBA | located in, ISO; ISS PMID:10567574
- Irak3: is active in, IBA | located in, IDA PMID:17379480; IDA PMID:29686383; IEA; ISO
- Rad23b: located in, EXP PMID:15336624; IDA PMID:22431748; IEA; ISO
- Ptpn22: is active in, IBA | located in, IDA PMID:10940933; ISO
- Ankrd23: is active in, IBA | located in, IDA PMID:12456686; IEA
- Cnbp: located in, IDA PMID:12706888
- Prkcb: located in, IDA PMID:14613966; ISS; IEA; ISO
- Clk1: is active in, IBA | located in, EXP PMID:8617202; IDA PMID:9307018; IEA
- Ufm1: is active in, IBA | located in, IDA PMID:21494687; ISS; IEA; ISO
- Nek1: located in, IDA PMID:19699716; IEA; ISO PMID:15604234
- Dmc1: located in, IDA PMID:21307306; IDA PMID:22190708; IEA; ISO
- Rbm17: located in, IDA PMID:18337722; IEA
- Kdr: located in, IDA (part of bone marrow cell) PMID:22886301; IEA
- Yaf2: is active in, IBA | located in, IDA PMID:14557078; ISS; IEA; ISO
- Tcf7l2: located in, IDA PMID:15578569; IDA (part of epidermis basal layer) PMID:19718027; IDA PMID:20044351; IDA PMID:23028378; 5 more
- Saxo2: is active in, IDA PMID:27914912
- Prdm2: is active in, IBA | located in, IEA; ISO PMID:11544182
- Elof1: is active in, ISO; ISS PMID:34108662 | located in, ISS; IEA
- Aplf: is active in, IDA PMID:33277378; IBA | located in, ISS; IEA; ISO
- Flt1: located in, IDA (part of bone marrow cell) PMID:22886301
- Mcm7 (minichromosome maintenance complex component 7): is active in, IBA | located in, IDA PMID:12972605; NAS PMID:22474384; ISS; IEA; 1 more
- Ung: is active in, IBA | located in, IDA PMID:10871356; IEA; ISO
- Arnt: is active in, IBA | located in, IDA PMID:11025203; IDA PMID:11074397; IDA PMID:15016652; IDA PMID:20440072; 4 more
- Thrb: is active in, IBA | located in, TAS PMID:10430610; IDA PMID:17952069; TAS PMID:9275045; TAS PMID:9832432; 2 more
- Zfp111: located in, IDA PMID:25827285; IEA
- Zfp704: is active in, IBA | located in, IDA PMID:17693064; IEA
- Nab2: is active in, IBA | located in, IDA PMID:8668170; IEA
- Ang: is active in, IDA PMID:33758201; ISO | located in, ISS; IEA; ISO
- Hspa12a: located in, EXP PMID:30679749; IEA
- Zfhx4: is active in, IBA | located in, IDA PMID:24440720; IEA
- Aebp2 (AE binding protein 2): located in, IDA PMID:10329662; ISS; IEA; ISO
- Mlf2: is active in, IBA | located in, IDA PMID:25446099; IEA
- Phf5a: located in, EXP PMID:12054543; EXP PMID:18758164; IDA PMID:27749823; IEA; 1 more

Identifier: GO:0005634
Synonyms: cell nucleus
Parent terms: is a intracellular membrane-bounded organelle
Child terms with annotated genes: nuclear envelope (553); nuclear microtubule (1); nuclear lumen (5894); nuclear inclusion body (13); germ cell nucleus (32); megasporocyte nucleus (1); pronucleus (24); nuclear protein-containing complex (2405)
